positive regulation of primary cell septum biogenesis
Candidozyma auris, Gene Ontology annotations

Any process that activates or increases the frequency, rate or extent of primary cell septum biogenesis.

Identifier: GO:1905758
Parent terms: is a positive regulation of cellular component biogenesis; is a positive regulation of mitotic cytokinetic process; is a regulation of primary cell septum biogenesis
Regulates: positively regulates primary cell septum biogenesis
Aspect: biological process
Evidence codes: IEA electronic annotation

Genes annotated directly (2):
- RHO1 (Rho family GTPase RHO1): acts upstream of or within, IEA
- B9J08_002829: acts upstream of or within, IEA
